GO term: regulation of myeloid progenitor cell differentiation
Species: Mus musculus
Database: Gene Ontology annotations
Description: Any process that modulates the frequency, rate or extent of myeloid progenitor cell differentiation.
Identifier: GO:1905453
Parent terms: is a regulation of hematopoietic progenitor cell differentiation
Regulates: regulates myeloid progenitor cell differentiation
Child terms with annotated genes: negative regulation of myeloid progenitor cell differentiation (1)
Aspect: biological process
Evidence codes: IMP mutant phenotype

Genes annotated directly (2):
- Ankle1 (ankyrin repeat and LEM domain containing 1): involved in, IMP PMID:27010503
- Spi1 (Spi-1 proto-oncogene): involved in, IMP PMID:25252941

Further genes annotated to more specific terms (1):
Dpf2
